Cell type: Vascular smooth muscle cell(VSMC), Undefined
Species: Mus musculus
Database: CellMarker 2.0
Papers: Mechanosensitive smooth muscle cell phenotypic plasticity emerging from a null state and the balance between Rac and Rho. Cell reports 2021 (PMID 33882318)
Tissue: Undefined
Condition: normal

Marker genes (3):
- Acta2 (actin alpha 2, smooth muscle, aorta): experiment (PMID 33882318)
- Myh11 (myosin, heavy polypeptide 11, smooth muscle): experiment (PMID 33882318)
- Tagln (transgelin): experiment (PMID 33882318)
